Disease: anogenital venereal wart
Species: Drosophila melanogaster
Database: Alliance of Genome Resources disease annotations
Description: A viral infectious disease that results in infection located in skin of vagina, cervix, uterus, anus, penis, scrotum, mouth, or throat, has material basis in human papillomaviruses (types 6 and 11), which are transmitted by direct contact with the skin during oral, genital, or anal sex with an infected partner. The infection has symptom anogenital warts.
Identifier: DOID:11168
Synonyms: anogenital human papilloma virus infectious disease; anogenital warts; condyloma acuminatum; Condylomata Acuminata; Genital Wart; Genital Warts
Parent terms: is a vaginal disease; is a penile disease; is a anus disease; is a skin papilloma; is a Viral Sexually Transmitted Diseases
Evidence codes: IEA electronic annotation

Associated genes (9):
- CG43366 (uncharacterized protein): marker via orthology, IEA based on SERPINF1 (Hsa)
- conv (convoluted): marker via orthology, IEA based on TLR7 (Hsa), TLR8 (Hsa)
- csw (corkscrew): marker via orthology, IEA based on PTPN11 (Hsa), PTPN6 (Hsa)
- FoxP (Forkhead box P): marker via orthology, IEA based on FOXP3 (Hsa)
- Myd88 (Myd88): marker via orthology, IEA based on MYD88 (Hsa)
- Spn85F (Serpin 85F): marker via orthology, IEA based on SERPINF1 (Hsa)
- Tehao (tehao): marker via orthology, IEA based on TLR2 (Hsa), TLR4 (Hsa)
- Tl (Toll): marker via orthology, IEA based on TLR2 (Hsa), TLR4 (Hsa)
- Toll-9 (Toll-9): marker via orthology, IEA based on TLR2 (Hsa), TLR3 (Hsa)
